Organism: Homo sapiens
Source: ChEA3 tissue library, innate immunity
Content: genes co-expressed with the factor in samples of this tissue

Co-expressed genes (300):
IGKV1D-37, IGHV3-29, RP11-93O17.1, HMGN2P27, FABP1, IGKV2OR22-4, RP11-3J11.1, CTB-152G17.5, CTD-2593A12.2, CSNK1A1P3, TRBV10-2, RP11-77P16.3, RFESDP1, TRBV21-1, RP11-392E22.3, TRAV30, TRBV5-6, CYCSP22, HMGN2P7, BDH2P1, RP11-157L10.1, RP11-346J10.3, RPSAP40, AC009286.1, RPL39P,
RP11-332E4.1, RP11-520H14.1, RPS27P20, OR1E2, RP11-64C12.9, RPL29P30, RPL32P28, ARIH2P1, UGT3A2, RP11-119H12.4, ZNF501, RPL12P41, AC016700.6, RP1-199H16.6, IGHV1-45, TRAJ43, RP11-6C10.1, RPS17P8, RP4-801G22.2, MYL2, TRBV6-2, ZNF671, RP11-368P15.2, RP11-466F5.3, BTN1A1,
IGKV1OR22-1, ATP6V1G1P3, MYO5BP2, FAM86B2, RPSAP75, RP11-428J1.2, EIF4EP5, RP11-123J14.1, RPS26P5, DARS1, ALKBH8, KRT18P48, AF228730.5, PTGES3P2, TBXT, RP11-435I10.5, ECEL1, ZNF229, RP11-622A1.1, TRBV3-1, RPL39P25, RP11-569G9.7, IGKV2-26, RP11-893G17.4, TRBV6-7,
RP11-447H19.2, ZNF772, IGKV2-10, ANKMY2, GAPDHP52, ERGIC2, RPL7P39, NANOGP5, IGHV3-62, RP11-157D18.2, AC016739.2, ZNF22, TRBV29-1, RP11-330C7.4, RP1-152L7.8, CTD-2158P22.4, RP3-422G23.4, GS1-111G14.1, NODAL, ZNF607, TRDJ1, RP11-178D12.2, RPL31P35, TRBV12-4, ZNF256,
ZNF311, TRAV12-2, RPSAP42, AC138623.1, BRD9P2, ZNF418, TSN, CEP290, SNRPCP3, GOLGA2P8, SEC11C, ZNF181, ADH5P4, CTD-2583A14.1, UFSP2, SNRPGP6, ZNF17, RP1-52D1.1, RPL7AP73, GSPT2, PLPPR3, SET, ZNF260, MAPK8, ZNF680P1,
C8orf48, IMPACT, AASDHPPT, IFT70A, RPS26P43, RP11-108O10.8, AP000593.6, RP11-302F12.1, RP5-979D14.1, PM20D1, DDX1, LIM2, RPL26P37, RP5-1097F14.1, CCNI, PDHA1, ENDOU, RP1-140K8.2, DDX10, UBE3A, ZFP28, SEPTIN7, RP11-346M5.1, RPL26P34, ZNF12,
RP11-189G24.2, TRAV24, LIN7C, CLCC1, RP11-402G3.3, IGKV2D-24, RP11-224P11.1, CNTNAP4, CCDC43, RPL19P13, AC104306.1, PAFAH1B2, IGHV4-55, NKAPD1, CD177, RANBP6, ZNF30, TRBV23-1, TRAV26-1, VMA21, RP11-281J9.1, KIF5B, ARMH2, VBP1, THOC1,
ZNF404, IFT57, COX7A2L, NEIL2, ELP2, HNRNPR, CLNS1A, IGKV1D-27, RPL21P104, OBI1, ZC3H15, RPL12P32, ATL1, BEND5, RSBN1, FBXO36P1, ZMAT2, TRAV9-2, GRPEL2, ZNF148, ZNF518B, CTC-303L1.1, RBM18, ZNF770, RP11-876N24.1,
DOP1A, ANKRD26, ATAD1, HSPE1P28, CSDE1, YWHAQ, TAS2R19, ZNF146, TRMT11, ZNF558, ABCD3, RPL21P121, DCAF17, RARRES2P3, RP5-874C20.6, RPL39P40, RIOK1, EIF4A2, DPH5, RBBP4, TEX38, RP3-412A9.15, MICU2, RAB39B, TRAV1-2,
RPS3AP12, DCUN1D4, GPR15, DDX6, DDX50, MTERF4, RNMT, MRFAP1L1, ZNF132, ARL6, RAB9B, VTA1, SNRPD3, Z69890.1, RP11-456J20.1, SP4, DNAJA2, RP4-738P11.4, ZNF670, ZNF204P, NFYB, GCSH, NDUFA5, TRMT10A, FANCF,
AC011816.1, RPS17P2, GPAM, TMEM170A, TM9SF3, ZBED8, BCKDHB, HDAC2, SENP6, SUMO2, ASNS, RP4-641G12.3, ZNF197, ZNF644, EBNA1BP2, RPL26, ZNF606, TRBV19, HAUS6P1, ZFP1, ZNF287, HNRNPDL, PPP2R5E, USP47, MACIR,
SLTM, GID8, IGLV10-54, MAP9, SUGT1, ZNF484, NUDCD2, BTBD10, CGREF1, ZNF253, SLC25A4, ARPP19, CTB-127M13.1, NEMF, RP11-165N19.2, DCUN1D5, AC073465.1, KIAA1143, SRSF10, SEC11A, KTN1, CDKAL1, ZRANB1, NCBP2, MTARC2

Transcription factor: ZNF502 (zinc finger protein 502)
